Relations of Homo sapiens TFDP2 in curated interaction databases, through Pathway Commons

TFDP2 interacts with ACLY (BioGRID) [PMID 24981860]; APEX1 (BioGRID) [PMID 28986522]; ARFIP1 (BioGRID) [PMID 33961781]; ATXN10 (BioGRID) [PMID 24981860]; CBX3 (BioGRID) [PMID 33961781]; CCNA2 (BioGRID) [PMID 33961781]; CCNE1 (BioGRID) [PMID 33961781]; CCNE2 (BioGRID) [PMID 33961781]; CDK10 (BioGRID) [PMID 36736316]; CDK2 (BioGRID) [PMID 33961781]; CDKN1A (BioGRID) [PMID 33961781]; CFH (BioGRID) [PMID 34943047]; COMMD1 (BioGRID) [PMID 33961781]; COMMD4 (BioGRID) [PMID 33961781]; COMMD8 (IntAct/BioGRID) [PMID 28514442, 33961781]; CYRIB (BioGRID) [PMID 33961781]; E2F1 (IntAct/DIP/BioGRID) [PMID 7739537, 8755520, 9501179, 9704927, 26186194, 28514442 and 3 more]; E2F2 (IntAct/DIP/BioGRID/HPRD) [PMID 7739537, 26186194, 28514442, 33961781]; E2F3 (IntAct/BioGRID/HPRD) [PMID 7739537, 26186194, 28514442, 33961781]; E2F4 (BIND/IntAct/DIP/BioGRID) [PMID 8832394, 9144196, 9501179, 10090723, 16360038, 26186194 and 3 more]; E2F5 (IntAct/BioGRID) [PMID 26186194, 28514442, 33961781]; E2F6 (IntAct/BioGRID/HPRD) [PMID 9501179, 9704927, 16189514, 21516116, 24981860, 25416956 and 6 more]; ECT2 (BioGRID) [PMID 31586073]; EPHX1 (BioGRID) [PMID 33961781]; HARS2 (BioGRID) [PMID 33961781].
TFDP2 interacts with IL31 (IntAct) [PMID 33179750]; L3MBTL2 (IntAct/BioGRID) [PMID 24981860, 28514442, 33961781]; LIN37 (IntAct/BioGRID) [PMID 17531812, 33961781]; LIN52 (BioGRID) [PMID 33961781]; LIN54 (IntAct/BioGRID) [PMID 17531812, 33961781]; LIN9 (IntAct/BioGRID) [PMID 17531812, 33961781]; MAX (BioGRID) [PMID 24981860]; MCIDAS (BioGRID) [PMID 33961781]; MGA (BioGRID) [PMID 33961781]; PCGF6 (IntAct/BioGRID) [PMID 24981860, 27705803, 28514442, 33961781]; PDF (BioGRID) [PMID 33961781]; PRKCA (BioGRID) [PMID 33961781]; RB1 (IntAct/DIP/BioGRID) [PMID 7739537, 16360038, 26186194, 28514442, 33961781, 34591612]; RBBP4 (BioGRID) [PMID 33961781]; RBL1 (DIP/BioGRID) [PMID 7739537, 33961781]; RBL2 (IntAct/BioGRID) [PMID 17531812, 33961781]; RNF2 (IntAct/BioGRID) [PMID 24981860]; RYBP (IntAct/BioGRID) [PMID 28514442]; TFDP1 (BioGRID) [PMID 24981860]; TPRN (BioGRID) [PMID 33961781]; TRIM24 (BioGRID) [PMID 31753913]; VTN (BioGRID) [PMID 24981860]; YWHAE (IntAct/HPRD) [PMID 16482218].
TFDP2 is in a complex with E2F4 (IntAct) [PMID 14681455, 23842645, 35082292]; E2F5 (IntAct) [PMID 14681455, 23842645, 35082292]; LIN37 (IntAct) [PMID 14681455, 23842645, 35082292]; LIN52 (IntAct) [PMID 14681455, 23842645, 35082292]; LIN54 (IntAct) [PMID 14681455, 23842645, 35082292]; LIN9 (IntAct) [PMID 14681455, 23842645, 35082292]; RBBP4 (IntAct) [PMID 14681455, 23842645, 35082292]; RBL1 (IntAct) [PMID 14681455, 23842645, 35082292]; RBL2 (IntAct) [PMID 14681455, 23842645, 35082292]; TFDP1 (IntAct) [PMID 14681455, 23842645, 35082292].